# regulation of amino acid export

Organism: Arabidopsis thaliana
Source: Gene Ontology annotations
Aspect: biological process
Evidence codes: IBA biological aspect of ancestor; IEA electronic annotation; IMP mutant phenotype

Any process that modulates the frequency, rate or extent of amino acid export. Amino acid export is the directed movement of amino acids out of a cell or organelle.

Genes annotated directly (7):
- GDU1 (glutamine dumper 1): acts upstream of or within, IMP PMID:20018597 | involved in, IMP PMID:15208395; IEA; IBA
- GDU2 (glutamine dumper 2): acts upstream of or within, IMP PMID:20018597 | involved in, IEA; IBA
- GDU3 (glutamine dumper 3): acts upstream of or within, IMP PMID:20018597 | involved in, IEA; IBA
- GDU4 (glutamine dumper 4): acts upstream of or within, IMP PMID:20018597 | involved in, IEA; IBA
- GDU5 (glutamine dumper 5): acts upstream of or within, IMP PMID:20018597 | involved in, IEA; IBA
- GDU6 (glutamine dumper 6): acts upstream of or within, IMP PMID:20018597 | involved in, IEA; IBA
- GDU7 (glutamine dumper 7): acts upstream of or within, IMP PMID:20018597 | involved in, IEA; IBA

Identifier: GO:0080143
Parent terms: is a regulation of amino acid transmembrane transport
Regulates: regulates amino acid export across plasma membrane
